Organism: Caenorhabditis elegans
Source: WormBase phenotype annotations

Genes whose perturbation gives this phenotype (1):
- ifa-3 (Intermediate filament protein ifa-3): (RNAi) WBPaper00004761

Phenotype: epidermis cuticle detached
Animals are deficient in the adhesion of the cuticle to the epidermal surface of the animal.
Identifier: WBPhenotype:0000090
Parent terms: is a cuticle attachment variant; is a epithelial attachment variant
